Organism: Homo sapiens
Source: Harmonizome dataset DisGeNET Gene-Disease Associations
Set type: disease
Association: gene-disease associations curated from genetic association studies
Measurement: genetic association by data aggregation from genome-wide association and other genetic association studies

Genes (10):
- EGFR (epidermal growth factor receptor)
- F2R (coagulation factor II thrombin receptor)
- GH1 (growth hormone 1)
- KRAS (KRas proto-oncogene, GTPase)
- NR1I2 (nuclear receptor subfamily 1 group I member 2)
- PDE4DIP (phosphodiesterase 4D interacting protein)
- SHOX (SHOX homeobox)
- SHOX2 (SHOX homeobox 2)
- SLC52A2 (solute carrier family 52 member 2)
- TAS2R31 (taste 2 receptor member 31)

Set: Langer Mesomelic Dysplasia Syndrome
Link: https://www.disgenet.org/browser/0/1/0/C0432230
